# negative regulation of inflammatory response

Organism: Drosophila melanogaster
Source: Gene Ontology annotations
Aspect: biological process
Evidence codes: IBA biological aspect of ancestor

Any process that stops, prevents, or reduces the frequency, rate or extent of the inflammatory response.

Genes annotated directly (1):
- EcR (Ecdysone receptor): involved in, IBA

Identifier: GO:0050728
Synonyms: anti-inflammatory response; down regulation of inflammatory response; down-regulation of inflammatory response; downregulation of inflammatory response
Parent terms: is a negative regulation of defense response; is a negative regulation of response to external stimulus; is a regulation of inflammatory response
Regulates: negatively regulates inflammatory response
